Organism: Homo sapiens
Source: miEAA, miRWalk GO mature

microRNAs (116):
hsa-let-7a-5p hsa-let-7b-5p hsa-let-7c-5p hsa-let-7d-5p hsa-let-7e-5p hsa-miR-1-3p hsa-miR-101-3p hsa-miR-103a-2-5p hsa-miR-103a-3p hsa-miR-106b-5p hsa-miR-107 hsa-miR-10a-5p hsa-miR-10b-5p hsa-miR-122-5p hsa-miR-1229-3p hsa-miR-124-3p hsa-miR-125a-5p hsa-miR-125b-5p hsa-miR-128-3p hsa-miR-1301-3p hsa-miR-1303 hsa-miR-1307-3p hsa-miR-130a-3p hsa-miR-130b-3p hsa-miR-130b-5p
hsa-miR-132-3p hsa-miR-133a-3p hsa-miR-133b hsa-miR-137-3p hsa-miR-146a-5p hsa-miR-148b-3p hsa-miR-149-5p hsa-miR-155-5p hsa-miR-15a-5p hsa-miR-16-5p hsa-miR-17-3p hsa-miR-17-5p hsa-miR-181b-5p hsa-miR-183-5p hsa-miR-186-5p hsa-miR-18a-3p hsa-miR-18a-5p hsa-miR-191-5p hsa-miR-192-5p hsa-miR-193b-3p hsa-miR-196b-5p hsa-miR-197-3p hsa-miR-199a-3p hsa-miR-19a-3p hsa-miR-19b-3p
hsa-miR-200c-3p hsa-miR-206 hsa-miR-20a-5p hsa-miR-20b-5p hsa-miR-21-5p hsa-miR-210-3p hsa-miR-214-3p hsa-miR-215-5p hsa-miR-22-3p hsa-miR-222-3p hsa-miR-23b-3p hsa-miR-26b-5p hsa-miR-27a-3p hsa-miR-296-3p hsa-miR-302d-3p hsa-miR-30a-5p hsa-miR-30d-5p hsa-miR-31-5p hsa-miR-3187-3p hsa-miR-32-5p hsa-miR-3200-3p hsa-miR-320a-3p hsa-miR-320c hsa-miR-326 hsa-miR-328-3p
hsa-miR-330-3p hsa-miR-331-3p hsa-miR-335-5p hsa-miR-33a-5p hsa-miR-340-3p hsa-miR-340-5p hsa-miR-342-3p hsa-miR-34a-5p hsa-miR-34b-3p hsa-miR-34b-5p hsa-miR-34c-5p hsa-miR-361-5p hsa-miR-372-3p hsa-miR-375-3p hsa-miR-378a-3p hsa-miR-378a-5p hsa-miR-421 hsa-miR-423-5p hsa-miR-424-5p hsa-miR-425-5p hsa-miR-449a hsa-miR-449b-5p hsa-miR-455-3p hsa-miR-484 hsa-miR-505-3p
hsa-miR-562 hsa-miR-590-3p hsa-miR-615-3p hsa-miR-652-3p hsa-miR-7-5p hsa-miR-744-5p hsa-miR-760 hsa-miR-769-3p hsa-miR-769-5p hsa-miR-877-3p hsa-miR-9-5p hsa-miR-92a-3p hsa-miR-92b-5p hsa-miR-93-3p hsa-miR-93-5p hsa-miR-98-5p

microRNA set: GO0014069 postsynaptic density
